Organism: Homo sapiens
Source: miEAA, miRPathDB GO Molecular function mature

microRNAs (5):
hsa-miR-615-3p, hsa-miR-571, hsa-miR-186-5p, hsa-miR-603, hsa-let-7e-3p

microRNA set: transferase activity transferring acyl groups other than amino-acyl groups
